Organism: Mus musculus
Source: Enrichr library MGI Mammalian Phenotype Level 4 2024
Set type: genes associated with a phenotype
Resource: http://www.informatics.jax.org/

Genes (14):
- Adcy10 (adenylate cyclase 10)
- Adcy3 (adenylate cyclase 3)
- Atp1a4 (ATPase, Na+/K+ transporting, alpha 4 polypeptide)
- Catsper3 (cation channel, sperm associated 3)
- Cftr (CF transmembrane conductance regulator)
- Cst8 (cystatin 8 (cystatin-related epididymal spermatogenic))
- Emc10 (ER membrane protein complex subunit 10)
- Kcnu1 (potassium channel, subfamily U, member 1)
- Pkdrej (polycystin (PKD) family receptor for egg jelly)
- Rnase9 (ribonuclease, RNase A family, 9 (non-active))
- Septin4 (septin 4)
- Slc26a8 (solute carrier family 26, member 8)
- Smpd1 (sphingomyelin phosphodiesterase 1, acid lysosomal)
- Ube3a (ubiquitin protein ligase E3A)

Set: Impaired Sperm Capacitation MP:0003666
